Anencephaly
Homo sapiens, miEAA, MNDR precursor

microRNAs (12):
- hsa-mir-370
- hsa-mir-132
- hsa-mir-134
- hsa-mir-212
- hsa-mir-197
- hsa-mir-23a
- hsa-mir-126
- hsa-mir-185
- hsa-mir-34a
- hsa-mir-149
- hsa-mir-125a
- hsa-mir-22
